# free ubiquitin chain polymerization (GO:0010994)

Organism: Homo sapiens
Source: miEAA, GO Annotations indirect mature

microRNAs (135):
- hsa-miR-7704
- hsa-miR-190a-3p
- hsa-miR-612
- hsa-miR-615-3p
- hsa-miR-6130
- hsa-miR-324-5p
- hsa-miR-6737-5p
- hsa-miR-3202
- hsa-miR-4537
- hsa-miR-483-5p
- hsa-miR-1250-3p
- hsa-miR-6129
- hsa-miR-4797-5p
- hsa-miR-4790-5p
- hsa-miR-193b-5p
- hsa-miR-3679-3p
- hsa-miR-6812-5p
- hsa-miR-4739
- hsa-miR-5572
- hsa-miR-1910-3p
- hsa-miR-4667-3p
- hsa-miR-19b-3p
- hsa-miR-4257
- hsa-miR-615-5p
- hsa-miR-5189-5p
- hsa-miR-193b-3p
- hsa-miR-631
- hsa-miR-661
- hsa-miR-4313
- hsa-miR-7848-3p
- hsa-miR-6133
- hsa-miR-380-3p
- hsa-miR-1303
- hsa-miR-3174
- hsa-miR-4495
- hsa-miR-7151-3p
- hsa-miR-939-3p
- hsa-miR-4533
- hsa-miR-32-3p
- hsa-miR-122-5p
- hsa-miR-484
- hsa-miR-6883-5p
- hsa-miR-149-5p
- hsa-miR-3170
- hsa-miR-6499-3p
- hsa-miR-92a-1-5p
- hsa-miR-6515-5p
- hsa-miR-411-3p
- hsa-miR-671-5p
- hsa-miR-650
- hsa-miR-6855-5p
- hsa-miR-20a-5p
- hsa-miR-3612
- hsa-miR-5692a
- hsa-miR-6819-5p
- hsa-miR-155-5p
- hsa-miR-4443
- hsa-miR-196a-5p
- hsa-miR-6849-3p
- hsa-miR-4695-5p
- hsa-miR-16-5p
- hsa-miR-6127
- hsa-miR-4524a-3p
- hsa-miR-3924
- hsa-miR-571
- hsa-miR-3190-3p
- hsa-miR-6860
- hsa-miR-486-5p
- hsa-miR-155-3p
- hsa-miR-3187-5p
- hsa-miR-4700-3p
- hsa-miR-34a-5p
- hsa-miR-1321
- hsa-miR-519d-3p
- hsa-miR-30b-5p
- hsa-miR-4714-3p
- hsa-miR-6086
- hsa-miR-26b-5p
- hsa-miR-6759-3p
- hsa-miR-30c-5p
- hsa-miR-2467-3p
- hsa-miR-3662
- hsa-miR-4670-3p
- hsa-miR-6785-5p
- hsa-miR-6516-5p
- hsa-miR-4446-5p
- hsa-miR-660-5p
- hsa-miR-17-5p
- hsa-miR-4701-5p
- hsa-miR-374a-3p
- hsa-miR-377-5p
- hsa-miR-3187-3p
- hsa-miR-19a-3p
- hsa-miR-588
- hsa-miR-20b-5p
- hsa-miR-30e-5p
- hsa-miR-4756-5p
- hsa-miR-4728-5p
- hsa-miR-106b-5p
- hsa-miR-665
- hsa-miR-921
- hsa-miR-192-5p
- hsa-miR-6511a-5p
- hsa-miR-186-5p
- hsa-miR-4485-3p
- hsa-miR-6826-3p
- hsa-miR-1226-3p
- hsa-miR-4755-3p
- hsa-miR-3127-3p
- hsa-miR-455-3p
- hsa-miR-6797-5p
- hsa-miR-6756-3p
- hsa-miR-600
- hsa-miR-1825
- hsa-miR-5186
- hsa-miR-337-5p
- hsa-miR-6840-3p
- hsa-miR-4510
- hsa-miR-4435
- hsa-miR-24-3p
- hsa-miR-1285-3p
- hsa-miR-379-3p
- hsa-miR-30d-5p
- hsa-miR-140-3p
- hsa-miR-181a-5p
- hsa-miR-548s
- hsa-miR-1249-5p
- hsa-miR-30a-5p
- hsa-miR-335-5p
- hsa-miR-371b-3p
- hsa-miR-215-5p
- hsa-miR-1827
- hsa-miR-149-3p
- hsa-miR-4768-3p
- hsa-miR-93-5p
